Organism: Homo sapiens
Source: Enrichr library lncHUB lncRNA Co-Expression
Set type: genes whose expression correlates most with the named gene across public RNA-seq samples
Resource: https://amp.pharm.mssm.edu/lnchub/

Genes (100):
KIAA1210, BRDT, DEFB112, CRISP1, SPINK13, BOK, TMEM114, WNT9B, PTGS2, RASL10B, DEFB110, ALDOA, SEMG1, PATE1, B3GNT7, SC5D, PNPLA5, ZNF431, DEFB132, DEFB134, GPC4, HYI, SSR3, GAS2L1, DEFB131A,
TAOK2, KCTD13, ZNF101, PATE4, DEFB127, PGAP2, FAM153A, VSX1, PTGES, SLC39A2, CYP4F8, ZNF493, ERRFI1, ADAM7, ZDHHC21, SERPINA5, AHR, TEDDM1, TXNRD1, ABCG2, NKX2-8, GATA2, GOLGA3, AKR1B1, PLXNA2,
CHEK1, SGMS1, EDDM3B, SPINK2, EIF4E1B, SAXO1, PATE2, LAPTM4A, UBE2H, WWC3, CLCF1, SPINT3, PRPS2, ACSL6, AOC2, TIPARP, TMEM245, SEMG2, DEFB129, PIP, RNF19A, OR5AN1, EDDM3A, TBC1D24, TSC22D2,
SLC31A2, DEFB131B, FAAP24, PEX2, UNC13B, GLS, RNASE12, EID3, BECN1, DEFB125, PATE3, SLCO2A1, MUC6, KCNJ5, GRXCR1, ARHGEF37, ZNF714, NFYB, MFSD2A, WFDC9, MCF2, ZNF747, METAP2, P2RX2, ASPH

Gene set: LINC02385
